Bipolaris maydis C5: curated Gene Ontology annotations
Source: UniProt-GOA
Evidence codes: EXP inferred from experiment; ISS sequence or structural similarity

cytoplasm (cellular component, GO:0005737)
- VEL2 (Velvet complex subunit 2): located in, ISS
- VEL1 (Developmental and secondary metabolism regulator VEL1): located in, ISS
- SSK1 (Response regulator SSK1): located in, ISS

nucleus (cellular component, GO:0005634)
- VEL2: located in, ISS
- VEL1: located in, ISS
- LAE1 (Secondary metabolism regulator LAE1): located in, ISS
- VOS1 (Spore development regulator vosA): located in, ISS

vacuolar membrane (cellular component, GO:0005774)
- ATG8 (Autophagy-related protein 8): located in, ISS

geranylfarnesyl diphosphate synthase activity (molecular function, GO:0044687)
- tpcA (Preterpestacin I synthase tpcA): enables, EXP PMID:29185768
- oblA (Ophiobolin F synthase oblA): enables, EXP PMID:27116000

geranylgeranyl diphosphate synthase activity (molecular function, GO:0004311)
- tpcA: enables, EXP PMID:29185768
- oblA: enables, EXP PMID:27116000
